H2AFZ astrocyte hg19
Homo sapiens, Enrichr library ENCODE Histone Modifications 2015

Set type: genes marked by a histone modification in a cell type, from ChIP-seq
Resource: http://genome.ucsc.edu/ENCODE/downloads.html

Genes (2000):
MVB12A, SHKBP1, GDPD4, COA3, SCRN3, TM2D3, TRIM24, CD164, MRPS26, CCL2, GTPBP1, NUTF2, TTC14, CCDC83, PKDREJ, VCPIP1, ARSG, TBC1D9, STX12, NEURL1B, MCM8, KIF17, MRPL17, CCDC28A, ACOT12,
TRIM6, TBXA2R, FASTKD3, ANAPC10, GPAM, PIEZO2, IQCH, SPNS1, ABCC3, EPC1, ALDH1L1, QPCTL, MUL1, VPS16, C9orf78, RAB8B, ZNF562, CCDC191, GFPT2, GFER, GPALPP1, CIPC, PRMT7, SRRD, DGKH,
RMRP, MIR4736, SRP68, ZNF600, SKA2, MANSC1, MIR638, NMUR1, LOC388630, PFKL, CDH18, ANXA2P2, SEMA3G, GRK4, TMED9, ZMYM1, LOC100130855, SLC60A2, GJC3, PRKAA1, CFAP144, C22orf15, ATR, ZNF76, TXNL1,
WASF2, CIAO1, POLR2B, JKAMP, LOC338799, ASB3, SLC6A20, RHOD, STARD9, KIFAP3, CST6, CLPSL2, MIR3936HG, CHPF, RPL5, DIRAS2, CDR2, POP4, TMOD3, PGM2, TMEM72-AS1, ENPP4, HPS6, SMIM20, RPAP3,
TMUB2, ANAPC1, ELMOD3, NDUFA9, ZSCAN21, MADD, EXOC5, CCDC43, SULF1, HNRNPLL, CS, RPS19, S1PR3, NHSL2, SETDB1, NENF, COA4, RLF, BCL2L2-PABPN1, PCOLCE, TBL2, RARS1, CXorf38, SRP9, ZBTB35,
EIF1B, TCEA3, FAAP100, DCBLD1, ATP13A2, SH3GL3, SLC35H1, ATF7IP, TTC21B, TSPYL5, NIBAN2, RTN1, UBXN8, PSMB4, GBA2, NDUFA5, LOC387647, MORN2, TTC4, ACTR3C, APEH, SIRT5, GPR173, CA2, RNASET2,
RBSN, ANKRD63, ERCC6L2, BLVRB, ARL13B, RSL24D1, EPB41L4A, ZNF468, DCAF10, OSER1, SRFBP1, TUBE1, SNW1, ZNF593, EXO1, UBA6, SYDE1, VPS11, CSF2, FOXF2, HAR1B, CBY1, AFG3L2, PSKH1, CTTNBP2NL,
DNAJC24, SGCE, TBC1D15, APTX, SNRNP48, DPCD, SLC30A9, SUCLA2, NSD1, ZNF17, SPATA20, GTF3C5, NIT1, XKR4, MRPS14, FRMD8, GGCX, TRAPPC6B, XRN2, CWC25, ADORA2A-AS1, PDCD2, ZNF578, LMAN2, KIAA1328,
EDRF1, PPP1R2, ZNF300P1, CCDC149, CREB3L4, FBXO10, PKIA, SLC35A4, HMBOX1, LSM3, LOC150776, NDUFA10, RALY, MIR142, FAU, ADAM5, FAM120A2P, HIGD2B, GREB1L, DRAM2, SPATS2L, TAF7, RPS4X, SLC31A1, ARL2BP,
KRABD3, TGFA, NTHL1, ZFP37, ZNF416, CPZ, RBMS3, FOXO4, EFS, ZNF672, SEMA5B, USP2, ROCK1, SYNJ2BP, FBXL18, ELMO2, ZNF700, TAOK2, LRIG2, DNAJC30, PLCD4, POLR1C, PRORSD1P, PEX11A, COMMD10,
NT5M, PPP2R5E, PRKAB1, RPL38, RNF123, MTMR9, DDX12P, ZFP30, CNN1, LOC728752, ELOVL1, NAA15, ATP12A, ARMCX4, KIF6, CBL, TSPAN14, SCN4B, YIPF4, NHLRC1, AP1AR, EXTL1, MARCHF4, CYP2J2, DUSP16,
KIRREL2, LOC728730, AP3M1, H2BP1, FCHSD1, RASSF7, PRKCSH, C17orf100, KATNIP, METTL27, LINC02915, HMGA1P7, FUT9, SUB1, MDM4, PHOSPHO2-KLHL23, LOC100129427, HSPA9, LRP12, CACNA2D1, HAUS7, DDI2, EMG1, RRP7BP, PIK3AP1,
DCTD, CCRL2, CHTF8, DIS3, RNASEH1-DT, POLR2J4, WDR54, NARS1, AREL1, RHOV, UBA7, LEPROTL1, POMGNT2, CTNNBL1, EMILIN1, MRC2, LOC338758, SREK1IP1, TSEN15, FAM131C, APAF1, LOC100506895, LOC644656, ACADS, SS18,
CDC25C, LIN7C, MDN1, SP140L, CC2D2A, ELAC1, NUP98, PNKD, MIR4754, MATCAP1, NFKBIB, LIMK2, LOC254128, DNAL1, MRM3, KBTBD8, CFAP90, SMAP1, RNF212, RECQL, POLR1H, ZNF653, EPM2AIP1, CEP72, ALKBH1,
WDR45, SMIM8, HNRNPKP3, TBC1D19, PCDHGA4, NCOA5, FAM114A1, ZNF528, LOC100506930, MAPT, PPP1R13B, GRIN2A, EFNA4, INTS8, ZNF317, ZFP3, ZNF530, CYB5R3, CHPT1, FAM76A, TERF1, C1orf35, MYLIP, MYCBP, TMEM134,
TIMM22, SLC35G2, ATP5F1E, TNFRSF14, RASSF6, CARD16, VAMP4, NOAZFP, CYRIB, CUEDC1, SENP2, AHCYL1, ANKRD42, SSMEM1, ZRANB2, MPP1, ZPR1, ARL2, ZNF70, TACR3, TRPM7, ACOT1, DHX8, RNF34, OSBPL7,
CSNK1G1, GFM2, FAM81A, PCDHGB1, RAB2B, SBSPON, SDHAF4, SUPV3L1, MRPL58, TAF3, GNB2, EMC9, IKZF3, RBM4, ZNF551, LOC729177, MTTP, BBS2, STARD8, ZNF197, MAEA, CPSF2, GID4, ILRUN, MRFAP1L1,
PRPF8, CEP290, RINT1, VBP1, STX18, LOC100505738, MAPRE3, MIR1281, SLC39A6, COX11, CIB2, MRPS16, TMEM59L, HSPA4, ZNF121, TEDC2, COMMD9, LIG4, PEX6, NMNAT3, SIRT1, SLC35B2, CNBP, GFM1, CCDC34,
MLH1, EFCAB10, ESD, TSLIG3A, RNASEH1, SLBP, F2R, LOC149837, SPC24, HYOU1, MIR4439, CLMP, GUSBP5, LTBP2, MVK, SYCE2, KIF1B, DTX3, ANO10, SEM1, ARHGAP29, RILPL2, UPF3B, STX16, PRDM4,
ANKRD26, ZNF791, ZNF322, DLST, SRSF7, NECAP2, ABHD13, SPAST, CRK, GFRA2, HNRNPH3, NDUFAB1, MTA2, AURKA, DHX29, NOTCH1, SLC2A6, MT1F, GHITM, ARIH1, LOC100507127, MKNK1, UBR1, PLRG1, MIR4783,
PSAT1, ZNF623, NUDC, SPAG5, RTCA, SPRTN, ZNF566, CENPH, ZNF830, MRPS27, TMCC2, TRAPPC11, CLTA, TMEM230, CARMIL3, TMEM106B, DUSP14, TATDN3, TATDN1, SYT17, USP28, LOC284798, FUNDC1, MRPL27, DIDO1,
ZNF816-ZNF321P, ARHGEF28, SUSD6, ERGIC3, PMS2P3, BCKDK, PBRM1, CFAP47, GUSB, ZNF12, MRPL37, LRCH3, ABCC4, ZNF280C, RPS9, XXYLT1, LOC285965, CEP44, TPGS2, FUCA1, ARMH4, TECPR1, NAT10, RASSF1, ZNF502,
SMAGP, SWSAP1, KANK1, CMTM4, ZNF816, CAPN10, TRIM56, ZNF16, FAM50B, ZNF420, RBM14, ZNF764, COX7A2, USP24, HENMT1, MMP7, TRMT44, AP5M1, DDX21, TSPAN33, SPDL1, YBEY, KLHDC9, ZNF286B, RPIA,
MXD3, FASTKD2, LOC100216001, RNPS1, MGAT2, KRABD1, LOC338739, MRPS10, LOC389676, LOC100499227, ARL2-SNX15, MCOLN1, STX5, SULT1B1, MRPL49, PPM1M, DDX46, DYNLT1, ERICH3, LVRN, TLCD2, ANKFN1, SLC38A10, C12orf42, FCRLA,
ZNF585B, TRIM4, LOC100009676, TAF1B, SPP1, ALG8, ANO5, DNAJC25, CHLSN, CRKL, GNG4, ZNF48, MFSD12, LARS1, INKA2, TTPAL, SMIM10, RHBDL2, CEP162, PON2, GABARAPL2, RHCG, ZNF101, LETMD1, ZFAND6,
KIAA0319, KYNU, SDSL, MBTPS1, ZNF433, CDC27, IL1RAPL2, PSCA, PCDHGA10, ARMC8, MIR935, SZT2, FASTKD4, ULK3, ZDHHC4, CCDC169, GOLM2, PDSS2, XRRA1, PTPN11, RRP7A, IRAK3, MOB3C, PCDHGA3, DHRS7B,
LOC728558, PMS2P1, RHOBTB1, MANEA, ZXDB, RNF167, LRFN2, BTN2A3P, USP31, KCNJ11, UTP4, PTDSS1, PLOD3, CFAP210, MIR632, RBPMS2, TRPT1, TMEM263, RABL2B, POLR1A, UTP25, ZNF529, GTF2H3, ZBBX, GEMIN4,
ANKRD22, WDR93, PTGES3, CCNT1, GLB1L, RBX1, SCML2, OSTM1, USP10, UCKL1, ZNF804A, AK1, RAC2, ZNF691, ELAVL2, CAMK4, NWD1, ARL4A, MIS18A, CUTA, SLC35D4, DHDH, SUOX, CDK5R2, FBXL6,
FHL1, FOXD3, B9D1, SLC25A17, METTL22, RELCH, PFDN2, DDIT4L, LMCD1, COG8, CCDC47, ABHD12B, MAPKBP1, SYNJ2BP-COX16, PDF, LOC100287015, SPTY2D1, GNS, DHRS4L2, ZNF687, GRIN3A, BRD9, AUNIP, LOC100506368, PC,
PAWR, PSME1, ZNF765, ELP4, LYSET, ZBED8L, SPATS1, PKN2, TPI1P2, RPL36, DSCAM, ELOF1, CTSF, RBM14-RBM4, SYT9, TMEM117, SLC25A4, SHQ1, NME7, NKD1, TMED4, GCC2, SLC7A6OS, GPRC5B, ZPBP2,
MTF2, ZBED5, DNAJC6, HAUS8, ADCY9, ATG2A, CIP2A, TASP1, FAM120B, LOC96610, TTC8, UGCG, NUCB2, TMEM52, TAF6L, SKAP1, ADGB, MARK3, INAVA, LOC100507634, TSLIG2, ANKRD44, AGK, RPSA, RAB3D,
PSMD7, UBE2K, LDB3, PIP4P2, APC, TICAM2, POR, KLHDC2, RACGAP1, SLC10A7, CDK7, GMDS, STK16, HDAC11, MALSU1, ZNF182, SCG3, HYDIN, SENP5, MYO5A, SUPT5H, TMEM250, LRRC27, PYCARD, ARMC9,
PIGV, EVI5, REXO4, CNN2, KIF7, MEI1, ROPN1L, DYNC1LI2, NCKIPSD, NAXE, YIPF3, TMEM71, PICK1, ANXA4, C11orf58, POLE, KIF3B, LRRC58, PTENP1, MRPL16, ABI3BP, ZNF780B, ZSCAN1, OBI1, ARL6IP1,
YPEL3, UBALD1, ALKAL1, ATPAF1, XPNPEP1, KIF3A, GPRASP3, SAYSD1, TSPAN2, GGT7, LOC153910, CCN4, TM7SF3, USP11, GATC, ZNF658, GALNT5, EBLN3P, MYO3B, ZNF833P, C1R, FAM120C, IMPDH1, YES1, TALDO1,
COX19, SPMAP1, PRELID2, CYB5A, LAMTOR4, ACTR5, SLC9A3-OT1, FAN1, TEPSIN, LOC100130950, RMC1, CAT, QARS, PRKN, NUDT16, DDX31, RBM33, ZSCAN23, GSS, LOC100507266, RPP38, CBR1, MRPL52, PAQR8, CLCF1,
RELN, CPAP, LOC645431, MIR4280, ZNF107, PSMC5, SPAG6, TENT5B, VPS18, ABTB2, PPP6C, EFTUD2, ARL3, MVD, LRRC46, FBXO7, PDK1, RBM23, CDC14B, CCNG2, PDZRN3, PLA2R1, HSD3B7, SURF6, CLSTN1,
LOC100507250, MPST, SNHG15, EIF2S3, CXCR4, LOC100133091, ANKRD52, DRP2, MED16, LRRC23, PDCD5, LRRTM1, OPTN, ZDHHC24, EMC10, ZNF252P-AS1, ZNF135, ABHD1, BIRC3, SPRING1, CUL9, LOC100506994, ZNF175, TGFBRAP1, EFCAB12,
ITGB1BP1, RHBDD2, CDK2, SLC66A1, MAML2, PLCB3, TOP3A, RAD54L, CHMP4C, CMTM8, SHARPIN, LINC00954, APRT, LOC100505715, H2BC18, UEVLD, S1PR1, ZNF304, CLOCK, SPAG17, PARP16, BBLN, PHB2, PLAAT5, ZNF23,
GADD45G, CD4, NUP54, ZNF43, NDUFA3, ATG9A, TAF9B, MDH2, TMED10, RPL39L, ZNF8, QRSL1, CYB5D1, LAGE3, MC4R, STX16-NPEPL1, NAA60, SEC23B, KCNC4, MLF1, RFC5, STK11IP, PCLAF, ZNHIT1, ZBTB43,
AKAP9, DNAJC3, LRRC3B, NBR1, CREG1, CAPN7, FLJ33065, STRAP, FAM13A, SYNPO2, ZBED8, SNAPC1, POLR2M, DPY30, COPS7B, CNOT2, SNHG4, LOC728024, SLC52A2, NDUFV3, PHAX, DKK4, HELZ2, MIR3665, RNF187,
VRK3, VWA8, ZDBF2, CYP46A1, RAB43, RUBCNL, DCDC1, TMEM184C, NDUFA2, PAMR1, DHDDS, ISM1, KDM4A, ZRSR2, SREK1, PTPN18, ZNF808, NOB1, RASSF2, FAM174A, LOC284385, SAAL1, SYS1-DBNDD2, CTSH, COMMD1,
CCDC62, CA14, SNHG11, BBS12, DENND1B, CCT6A, MTFR2, PUM3, KRT8, RCAN3, THOC2, STRIP1, YWHAH-AS1, PARP10, EIF4E1B, RUNDC1, TMED2, THUMPD2, ZHX2, COMMD6, PCNX2, ATP5F1B, PSMD9, WDR73, TFPI,
TMEM203, TSR3, STAT1, ZNF875, CPNE4, FLT3, NEO1, ZNF587, DLGAP1-AS1, ADAM17, RPRD1A, GPATCH11, TMEM185B, PLEKHG6, KCTD7, GRIP1, TNFRSF11B, ZNF142, ZNF22-AS1, CASC2, SUGT1, MRPL24, IFI27L2, ZNF571, RIPOR2,
TRIM35, PLAGL2, ENO4, TCOF1, PKHD1L1, HEY1, ARMC2, KCTD10, CKAP4, GPD1L, FBXL13, AHCY, MTX2, DNTTIP2, NKAPD1, BOLA3, FNTA, CMPK1, CYTH4, CDK5RAP2, ZSCAN2, PSMD4, RGS22, DYNC1LI1, SGMS1,
ELAC2, CCDC15, DOLPP1, HNRNPU, TRAF6, RFX5, FOXJ2, MOAP1, HDAC1, NUDT22, LOC284648, MCFD2, DHRS1, PRPS1, AZIN1, ZNF461, LAMB2, C11orf24, RAB27B, NIPSNAP3B, HAP1, DSN1, PCDHGA7, MAN2B2, NOL4,
IK, SEC22A, RGS16, SERP2, LRRC49, PUM1, MRFAP1, TSPAN10, ZSCAN12P1, RNF32, SLC7A5P2, PHOSPHO2, RRM2B, PARP3, NRG4, ARVCF, PBXIP1, MRTO4, ZSCAN30, ZNF266, PCDHGA1, ZNF321P, EIF1AY, TLE1, RC3H2,
PLA2G5, IL32, ZNF614, PYCR2, PDLIM1, VAT1L, LONRF3, RNF19B, EXOC3-AS1, SHISA2, NPC2, CDK11A, TMEM79, ZNF706, AIFM3, EIF3M, REV1, GOLGB1, PYGB, MATN3, SYTL1, DCK, CBLL1, C11orf71, TCEANC,
UBAC1, TTC27, APH1B, TTC23L, CENPK, ABAT, ZNF470, TRA2A, LYRM7, LOC439949, SLC30A1, DNAJC25-GNG10, GCDH, RB1, GUCY2EP, SMC1A, SEMA6B, ZNF213, ZNF622, DOK4, DDB2, EPSTI1, KCTD2, NDRG1, SILC1,
NPM3, LOC100272217, IP6K1, MMP19, LOC646851, ZNF771, DSG3, MCM5, LMBRD2, MRPS7, NME1, KCNN4, GPATCH3, GRAMD1B, DNAH11, ARL16, RPL22L1, ERV3-1, MLYCD, BCO2, LGR5, STAG3, ANKRD55, INTS10, NME5,
ADAR, MRNIP, LOC100127983, BBS7, PHF20L1, C15orf40, PRKAR2A, SELENOK, MRPL20, BTBD10, BBS9, MBD5, RPS27, SMAD6, USP18, IFNGR1, CCDC169-SOHLH2, ZNF25, GAREM1, DAZAP2, CDCA5, KHDRBS2, SH3BP1, BMS1P4, ATP1B3,
PLAUR, LSM7, NDUFB3, CAMLG, LRBA, PRKRA, KIAA0513, RAB5IF, SMTN, NFRKB, MMP3, PPCS, TTTY10, RPUSD4, ADAM33, SKAP2, ARMC1, B2M, GNL2, RNF32-DT, GSTZ1, AP2B1, NDUFB5, IPO4, ZBTB44,
LHFPL1, TARS2, LOC100506714, NSMF, HYCC2, TBX20, AIDA, RAD52, BBS4, ZNF45, FADS6, PLS1, LMAN1, ARHGAP23, SNX14, MRM1, ACLY, CHAC2, TMED7, TCEAL9, ISG20, TMEM11, SEC62, CKMT2, TDG,
SLC7A3, NR1H2, DDX24, FAM47E-STBD1, MTMR14, PMF1-BGLAP, MIR30A, PSMD1, RAB28, INO80B, THADA, H4C8, CFAP68, CETN2, CNN3, ALG10B, LOC286238, SLC9B1, LDHD, XPC, PPM1J, ING4, MED28, GGACT, BOD1L1,
ARGLU1, CD109, RUVBL1, ZNF180, ZNF620, LOC646762, EIF3L, SLC27A6, NUP43, STN1, ABI2, CCT3, ZFYVE1, PTGES, IQCB1, NME6, RAB13, SH3PXD2B, PPP1R3C, LIAT1, LINC00466, SART1, GNL3, SARAF, PITX3,
KAT6B, UBE2V1, BMF, FOXRED2, OTUD6B, PRAF2, CTDSP1, CCDC13, POGK, ACBD4, CYB561D1, ZDHHC1, FAM185A, EIF5A, ERGIC2, HSPA6, LIG1, SNX19, SNX17, CCDC87, TBL3, MIR1204, DNAAF3, ZNF584, ZCCHC12,
SUGT1P1, FBN2, CTNNA1, WDR20, UPF3A, ELMOD2, C6orf52, CDYL2, SNX18, ZNF606, MYRIP, SMC3, OFD1, MIR583, PCYT1A, FAHD2A, MB, LOC100190938, ZNF763, FES, IL10RA, BKGD, KRT18P55, TBCEL, ZCCHC10,
RPA1, CCDC24, RSAD2, GLIPR2, PJA1, TPRA1, BTN3A1, LOC100129961, TMCO4, SATB2, DHX36, ING2, PPFIBP2, CAP2, TMED8, BOLL, FBXL9P, ELL3, L2HGDH, ALAS1, TMEM253, MPHOSPH10, TIMM17A, CR1, INTS14,
PAQR3, ENTPD3, NME1-NME2, LOC100287765, SPG7, MAD2L1, RCAN3AS, RETSAT, ARHGAP10, MAP3K13, PRMT9, CGNL1, FAM149A, WDR48, ZNF77, ZNF385B, CGRRF1, DECR2, ARSI, DTX3L, STXBP4, TUBA8, SPA17, LOC283922, CTR9,
KCTD18, MCMDC2, DDX52, VTI1A, ARPP19, PGAP1, PPIL3, KIAA1191, ARHGAP33, ZCCHC17, MEGF8, LOC100128164, TUT1, CDK5RAP1, POLQ, SNX8, TM4SF18, NRROS, USP8, MFSD6, HTRA3, MIR4784, ARHGAP24, SPC25, ARHGAP31,
POP1, LYSMD1, CHP2, FRMD6-AS1, ZNF248, LIPH, NPAT, CEP152, KLHL21, GEMIN2, ZNF226, SPIRE1, COMMD4, BAX, GSTM4, VWA3A, NDOR1, UBXN1, ERICH6B, CDKN2D, SNORA78, CLU, BCL2L2, VPS50, DICER1,
LINC01816, ATP5ME, FAXDC2, TRIAP1, ZBTB48, TRAPPC8, HERC3, CDH5, LRRC15, ZNF774, ZNF501, TRIP4, RSL1D1, FIP1L1, UBAP1, CALB2, NOL8, ATRX, GFOD2, UBN2, ALG10, FRMPD4, ZNF625-ZNF20, ACOT8, ITPR1,
ATP6V0C, POMT2, SOAT1, ECH1, IL12A, PYROXD2, ABI3, TCF24, FEZF1, ABCB10, CLCC1, DCTN6, PSMB7, RAB2A, COG3, AP5S1, RPS14, PRPF39, PRPF38B, TRMT1L, TERF2, PIP4K2B, PDLIM3, PLXNA2, PPID,
PRKRIP1, PSMG1, ISOC1, ACP2, SDAD1, IL6, EMC6, FAM149B1, LOC147804, TTLL7, CDK11B, RPS15, MRPS18A, N4BP2L2, SH3BGRL2, P2RY6, SPPL2B, ROR2, BLM, RAB19, NDUFB9, RRN3, TMEM87B, ASCL1, SNX16,
MDH1B, SV2A, TAF1A, DHX15, E2F4, ZNF577, DPY19L2, DROSHA, SEMA6C, TMED7-TICAM2, DNAI4, UBFD1, RARG, CFAP161, NSL1, SAR1A, CARS2, ATG7, ZNF702P, ATP5MC2, APBA1, C1GALT1C1, RLBP1, PLEKHH1, LOC100505783,
INTS3, HDGFL3, YTHDC1, RANBP1, GM2A, DEAF1, ABCF3, SMIM11, CDKL3, HBS1L, PQBP1, PYGO2, KCNK6, ZNF79, YIPF5, RIMKLB, TMEM143, HEXA-AS1, ZNF625, RPS6KB1, PINX1, ARMCX3, PDSS1, SEMA4B, C12orf56,
CIRSR, DDOST, NUP188, EPG5, FBF1, TPPP3, EDF1, MAP4K5, SERINC1, LMNB2, PRRT4, NADSYN1, INO80B-WBP1, COQ8B, TOMM22, RIBC2, MIR4634, BLZF1, MAP1S, ADCK5, RBM19, SEPTIN7P2, MIR181A2HG, GOSR2, HSBP1L1,
HMOX1, SKA3, CCNI2, PGBD2, GAMT, HEATR5A, FBXO3, POU3F2, KLF7, NDUFA6, RAB40C, HOOK3, RFPL3, OSBP2, SRD5A1, UQCRB, HPS5, E2F7, OLFML2B, FUZ, CERS5, FAM32A, GPATCH4, HPS4, AKT3,
CCDC167, LRRC59, CLEC2B, PISD, PTER, TTBK2, SRSF10, MELTF-AS1, DYNC2I2, TGIF1, RAPGEF2, COL27A1, GK, RASSF3, SYNGR1, RPS4Y1, GRPEL2, LOC100507055, ELP3, RIOK1, NPLOC4, SASS6, HACL1, PLEKHA4, B3GALT5-AS1,
RAET1L, CTSL, LOC100130275, NALCN, FLVCR1, DNAAF10, PIK3C3, CHADL, GATD3, TADA2A, FSIP1, TOP1MT, MTMR10, MIR2682, MSANTD4, CCDC81, CCDC159, TVP23C, UTP14A, RUNX2, CHST6, BICDL3P, DOLK, TBCCD1, ATG2B,
IKBKB, STYXL1, S100B, ZSWIM2, METTL21A, NRIP2, LOC158572, TNK2, EEF1D, AOAH, CEP89, TENT5A, RPL29, CREBZF, LOC257396, MICOS10-NBL1, COL25A1, ARFGEF2, ZG16B, RCBTB1, LOC728084, PRKCH, RANBP10, COA7, AGBL4,
CAVIN3, CYP2U1, UNC93B1, CALHM2, SLC7A7, CCDC82, LOC392232, NUP214, NQO1, SPIN2A, RPS27L, PRKD1, MRPL12, LENG8, IFITM2, TMEM186, CD93, MIR302B, SLC4A11, TUBGCP4, TRNT1, TOGARAM2, CGN, KRCC1, MMACHC,
LOC100132273, CEP170, MYOM2, MATR3, F2RL2, ATP5F1D, GPAT4, UBE4A, CEP95, CYFIP1, BET1, S100A11, HIP1R, TRIM45, ZNF512, PIGM, NSUN2, MAP2K4, ZNF559-ZNF177, TMEM120A, ATP6V1E1, CCT6B, ORC3, TGFB2, ABTB1,
ATP1A1-AS1, PCDHGB2, SNRPA, TIGAR, DYRK2, KRR1, LOC150197, MIAT, DLGAP5, INTS5, NOL6, IFT70A, ACTR2, SF3A1, IVNS1ABP, CDC42SE2, ZNF264, CDKN2B, LOC100131347, ANGPTL1, TONSL, DMTF1, SNX32, USP53, SEC24A,
ANKRD18B, LINC00336, ACADSB, LLPH, CDH2, PPP5C, BBC3, NDUFAF5, PLEK2, CAPG, RPS24, LYRM2, TSEN2, NTS, CDC73, SLC19A3, MIR34B, FICD, LINC00518, TMEM126A, AIP, CYBC1, CYP4V2, COMMD2, GPAA1,
ARHGEF37, GAB1, GNA14, RAB5A, STMP1, LOC338651, POLL, UNC79, FLAD1, ZNF761, STARD7, PUS1, C6orf120, LOC100289495, WDR55, LHX8, LMAN2L, NCSTN, RPL11, ZNF525, VPS26C, AARSD1, SNAPC3, TAF2, GDAP2,
CP, IFT172, PCDHGA5, TPP2, NDUFAF4, TRAF3IP2-AS1, CWF19L2, MRPL19, UVRAG, RANBP2, BROX, RBM47, MTHFSD, EIF2B1, MIGA1, FLJ30679, RBCK1, SRPRA, FGF7, NXF3, SLC18B1, LOC283143, EME2, ABCG2, MYBL1,
ARL4D, MSL3B, GNPTG, CPSF1, HTR7, NAP1L1, TXLNB, ZSCAN16, PHLDA3, BEND5, RNF11, EFCAB6, BNIP3, PHF14, MICOS10, NKAPL, BMP3, PCYOX1, LOC100506207, TRMT10A, SPCS2, DPH3, CTSK, CECR2, PSMC3IP,
TVP23C-CDRT4, HSPBP1, PCBD2, ZSCAN9, ZNF527, PVT1, MAN1B1, HARS1, EME1, KCTD21, IRF6, SDR39U1, NGRN, MIEF1, METTL14, NAA40, ECD, ASB8, DCTN3, FCF1, POLR3K, PMPCB, ZNF492, LRRFIP2, DLD,
CHCHD3, INTS1, PSMA3, TMEM135, ZNF629, RSPH4A, DR1, AKAP10, ZNF346, KREMEN2, TTC38, SPRY2, CD2BP2, PMF1, HGS, TM9SF1, QTGAL, SAP18, FBXW2, SNRPB2, CORO1B, STEAP2, MPZL3, ZNF300, UQCC2,
TMEM140, WDPCP, LTBP1, BNIP3L, C11orf52, DNAH8, RUSF1, DDX59, ST6GALNAC3, SDF2, TULP3, LSM14A, PADI2, DPY19L2P2, TLR6, RIIAD1, NECAP1, PCED1A, GLB1L3, MTERF1, SCYL3, C3orf38, SMDT1, PAXBP1, SNRK
